# positive regulation of cell migration involved in sprouting angiogenesis (GO:0090050)

Organism: Homo sapiens
Source: miEAA, GO Annotations mature

microRNAs (15):
- hsa-miR-10a-5p
- hsa-miR-10b-5p
- hsa-miR-126-3p
- hsa-miR-27b-3p
- hsa-let-7f-5p
- hsa-miR-101-3p
- hsa-miR-296-5p
- hsa-miR-487b-3p
- hsa-miR-150-5p
- hsa-miR-132-3p
- hsa-miR-126-5p
- hsa-miR-23a-3p
- hsa-miR-27a-3p
- hsa-miR-31-5p
- hsa-miR-146a-5p
